Curated Gene Ontology annotations of one organism
Evidence codes: ISS sequence or structural similarity

host cell cytoplasm (cellular component, GO:0030430)
- N (Nucleoprotein): located in, ISS

host cell nucleus (cellular component, GO:0042025)
- N: located in, ISS

Organism: Measles virus strain Edmonston-Zagreb
